PMC4536747-elife07125s005.xls-Upstream Regulators DOWN 3-Fold-2000-2015 QIAGEN All Rights Reserved
Homo sapiens, Enrichr library Rummagene signatures

Study: PMC4536747
Set type: gene sets mined from supplementary tables of open-access papers
Resource: https://rummagene.com/

Labelled down (128):
- VEGFD (vascular endothelial growth factor D)
- PRKACA (protein kinase cAMP-activated catalytic subunit alpha)
- CDK9 (cyclin dependent kinase 9)
- FLT4 (fms related receptor tyrosine kinase 4)
- RPS14 (ribosomal protein S14)
- DAXX (death domain associated protein)
- ACTL6A (actin like 6A)
- ESR1 (estrogen receptor 1)
- CBX4 (chromobox 4)
- URI1 (URI1 prefoldin like chaperone)
- MS4A1 (membrane spanning 4-domains A1)
- CCND3 (cyclin D3)
- CIP2A (cellular inhibitor of PP2A)
- ZMIZ1 (zinc finger MIZ-type containing 1)
- FBXW7 (F-box and WD repeat domain containing 7)
- AIRE (autoimmune regulator)
- KLF10 (KLF transcription factor 10)
- CAVIN1 (caveolae associated protein 1)
- RAMAC (RNA guanine-7 methyltransferase activating subunit)
- NOTCH1 (notch receptor 1)
- CD40LG (CD40 ligand)
- UGT2B11 (UDP glucuronosyltransferase family 2 member B11)
- RAMACL (RNA guanine-7 methyltransferase activating subunit like)
- ERF (ETS2 repressor factor)
- YBX1 (Y-box binding protein 1)
- NKX3-1 (NK3 homeobox 1)
- UGT2B17 (UDP glucuronosyltransferase family 2 member B17)
- PHB1 (prohibitin 1)
- KDM4C (lysine demethylase 4C)
- GTF2I (general transcription factor IIi)
- HSP90AA1 (heat shock protein 90 alpha family class A member 1)
- TRIB3 (tribbles pseudokinase 3)
- HNRNPK (heterogeneous nuclear ribonucleoprotein K)
- PRKACB (protein kinase cAMP-activated catalytic subunit beta)
- BCAS3 (BCAS3 microtubule associated cell migration factor)
- CD28 (CD28 molecule)
- ATAD2 (ATPase family AAA domain containing 2)
- AFF4 (ALF transcription elongation factor 4)
- BMP2 (bone morphogenetic protein 2)
- DACH1 (dachshund family transcription factor 1)
- RBCK1 (RANBP2-type and C3HC4-type zinc finger containing 1)
- HNRNPA1L2 (heterogeneous nuclear ribonucleoprotein A1 like 2)
- CTNNBIP1 (catenin beta interacting protein 1)
- CDC37 (cell division cycle 37, HSP90 cochaperone)
- MAF (MAF bZIP transcription factor)
- UGT2B7 (UDP glucuronosyltransferase family 2 member B7)
- CARM1 (coactivator associated arginine methyltransferase 1)
- IREB2 (iron responsive element binding protein 2)
- ESR2 (estrogen receptor 2)
- RASSF1 (Ras association domain family member 1)
- HNRNPA2B1 (heterogeneous nuclear ribonucleoprotein A2/B1)
- SIN3A (SIN3 transcription regulator family member A)
- SFPQ (splicing factor proline and glutamine rich)
- SMO (smoothened, frizzled class receptor)
- CXCL1 (C-X-C motif chemokine ligand 1)
- ZNF217 (zinc finger protein 217)
- OBSCN (obscurin, cytoskeletal calmodulin and titin-interacting RhoGEF)
- PMEPA1 (prostate transmembrane protein, androgen induced 1)
- CDK11B (cyclin dependent kinase 11B)
- KAT5 (lysine acetyltransferase 5)
- P2RY2 (purinergic receptor P2Y2)
- RPL15 (ribosomal protein L15)
- EEF1A1 (eukaryotic translation elongation factor 1 alpha 1)
- EEF1A1P5 (eukaryotic translation elongation factor 1 alpha 1 pseudogene 5)
- JUP (junction plakoglobin)
- FUT8 (fucosyltransferase 8)
- UGT2B4 (UDP glucuronosyltransferase family 2 member B4)
- NUBP1 (NUBP iron-sulfur cluster assembly factor 1, cytosolic)
- PNPT1 (polyribonucleotide nucleotidyltransferase 1)
- ABCB7 (ATP binding cassette subfamily B member 7)
- MRE11 (MRE11 double strand break repair nuclease)
- FTH1 (ferritin heavy chain 1)
- CXCL2 (C-X-C motif chemokine ligand 2)
- SNRK (SNF related kinase)
- HNRNPA1 (heterogeneous nuclear ribonucleoprotein A1)
- CXCR2 (C-X-C motif chemokine receptor 2)
- PKM (pyruvate kinase M1/2)
- MTBP (MDM2 binding protein)
- UGT2B10 (UDP glucuronosyltransferase family 2 member B10)
- MEMO1 (mediator of cell motility 1)
- PXN (paxillin)
- WWOX (WW domain containing oxidoreductase)
- LIMK1 (LIM domain kinase 1)
- PIM2 (Pim-2 proto-oncogene, serine/threonine kinase)
- CDC45 (cell division cycle 45)
- GNE (glucosamine (UDP-N-acetyl)-2-epimerase/N-acetylmannosamine kinase)
- ZMIZ2 (zinc finger MIZ-type containing 2)
- PCYT1A (phosphate cytidylyltransferase 1A, choline)
- FLT3 (fms related receptor tyrosine kinase 3)
- CXCL3 (C-X-C motif chemokine ligand 3)
- GLRX3 (glutaredoxin 3)
- RPL21 (ribosomal protein L21)
- RGS3 (regulator of G protein signaling 3)
- RFX3 (regulatory factor X3)
- HTATIP2 (HIV-1 Tat interactive protein 2)
- GLI2 (GLI family zinc finger 2)
- UGT2B15 (UDP glucuronosyltransferase family 2 member B15)
- PELP1 (proline, glutamate and leucine rich protein 1)
- HNRNPA1L3 (heterogeneous nuclear ribonucleoprotein A1 like 3)
- UGT2B28 (UDP glucuronosyltransferase family 2 member B28)
- TOP2A (DNA topoisomerase II alpha)
- ENO1 (enolase 1)
- SSBP2 (single stranded DNA binding protein 2)
- PLD1 (phospholipase D1)
- GLIPR1 (GLI pathogenesis related 1)
- RPRD1B (regulation of nuclear pre-mRNA domain containing 1B)
- XAF1 (XIAP associated factor 1)
- RCHY1 (ring finger and CHY zinc finger domain containing 1)
- RNF14 (ring finger protein 14)
- RPA2 (replication protein A2)
- SP2 (Sp2 transcription factor)
- ACO1 (aconitase 1)
- ITGB5 (integrin subunit beta 5)
- MED26 (mediator complex subunit 26)
- FTL (ferritin light chain)
- HSP90AA4P (heat shock protein 90 alpha family class A member 4, pseudogene)
- TDG (thymine DNA glycosylase)
- RPS20 (ribosomal protein S20)
- FKBP5 (FKBP prolyl isomerase 5)
- HNF1A (HNF1 homeobox A)
- MYH9 (myosin heavy chain 9)
- MKNK1 (MAPK interacting serine/threonine kinase 1)
- MAP3K11 (mitogen-activated protein kinase kinase kinase 11)
- CTR9 (CTR9 component of Paf1/RNA polymerase II complex)
- NFATC1 (nuclear factor of activated T cells 1)
- TERT (telomerase reverse transcriptase)
- CDK11A (cyclin dependent kinase 11A)
- NCOA5 (nuclear receptor coactivator 5)
